Meckel's cartilage hyperplasia
Mus musculus, Mouse Genome Informatics, Mammalian Phenotype annotations of single-gene genotypes

increase in the number of normal cells in normal arrangement in the Meckel's cartilage, typically resulting in increased size

Identifier: MP:0030373
Synonyms: hyperplastic mandibular cartilage; hyperplastic Meckel cartilage; hyperplastic Meckel's cartilage; mandibular cartilage hyperplasia; Meckel cartilage hyperplasia
Parent terms: is a enlarged Meckel's cartilage

Genes whose perturbation gives this phenotype (2):
- Fuz (fuzzy planar cell polarity protein): Fuz<Gt(OSTGST001398)Lex>/Fuz<Gt(OSTGST001398)Lex> PMID:21935430
- Zeb1 (zinc finger E-box binding homeobox 1): Zeb1<tm2Yhi>/Zeb1<tm2Yhi> PMID:9389660
